Organism: Homo sapiens
Source: Gene Ontology annotations
Aspect: molecular function
Evidence codes: IBA biological aspect of ancestor; IEA electronic annotation; IMP mutant phenotype

Genes annotated directly (3):
- CAMK2N1: enables, IBA
- CAMK2N2: enables, IBA; IEA
- CIB1 (calcium and integrin binding 1): enables, IMP PMID:20473878

GO term: calcium-dependent protein kinase inhibitor activity
Binds to and stops, prevents or reduces the activity of a calcium-dependent protein kinase.
Identifier: GO:0008427
Parent terms: is a calcium-dependent protein kinase regulator activity; is a protein serine/threonine kinase inhibitor activity
